Regulator (lncRNA or gene): ABL1 (ABL proto-oncogene 1, non-receptor tyrosine kinase)
Species: Homo sapiens
Database: LncTarD

Positively regulated targets (1):
- HOTAIR (HOX transcript antisense RNA): Triple-receptor negative breast cancer, chemosensitivity(-);cell growth(+); PMID 25883211
